# cadmium

Organism: Homo sapiens
Source: Harmonizome dataset GeneRIF Biological Term Annotations
Set type: biological term
Association: gene-biological term associations from literature-supported statements describing functions of genes
Measurement: association by literature curation

Genes (39):
APCS, ATF5, B2M, CACNA1C, CCND1, CST3, CXCL12, CXCL8, DDIT3, DNM1L, EGFR, EIF4E, EPO, ESR1, GADD45B, HMOX1, HSD11B2, IGFBP1, KL, MAPK1, MAPK3, MDK, MT1A, MT2A, MTF1,
NFKB1, OGG1, PPM1B, RASAL1, SLC11A2, SLC30A1, SLC39A14, SLC39A8, SLC40A1, SP1, TRPV5, TRPV6, USF1, USF2
